base-excision repair, gap-filling
Drosophila melanogaster, Gene Ontology annotations

Repair of the damaged strand by the combined action of an apurinic endouclease that degrades a few bases on the damaged strand and a polymerase that synthesizes a 'patch' in the 5' to 3' direction, using the undamaged strand as a template.

Identifier: GO:0006287
Parent terms: is a DNA metabolic process; part of base-excision repair
Aspect: biological process
Evidence codes: IBA biological aspect of ancestor

Genes annotated directly (2):
- PolD1 (DNA polymerase delta subunit 1): involved in, IBA
- PolE1 (DNA polymerase epsilon subunit 1): involved in, IBA
